Phenotype: delayed onset of nucleolar ring disassembly
Species: Schizosaccharomyces pombe
Database: PomBase single-locus phenotype annotations
Description: A cellular process phenotype observed in the vegetative growth phase of the life cycle in which nucleolar ring disassembly begins later than normal. Nucleolar rings are structures located at the nucleolar periphery where several nuclear factors are reversibly aggregated and sequestered during acute heat stress. They normally disassemble upon removal of heat stress.
Identifier: FYPO:0007739
Synonyms: delayed nucleolar ring disassembly; delayed nucleolar ring disassembly during recovery from heat shock; delayed onset of nucleolar ring disassembly during vegetative growth; delayed onset of NuR disassembly
Parent terms: is a abnormal cellular component organization during vegetative growth

Genes whose perturbation gives this phenotype (2):
- hsf1 (DNA-binding transcription factor Hsf1): hsf1+ (wild_type, Knockdown, microscopy) PMID:33176152
- hsp104 (heat shock protein Hsp104): hsp104delta (deletion, microscopy) PMID:33176152
